Relations of Homo sapiens TIMP2 in curated interaction databases, through Pathway Commons

TIMP2 interacts with APC2 (IntAct) [PMID 17353931]; BAG3 (BioGRID) [PMID 23824909]; CST1 (BioGRID) [PMID 36369321]; CUL3 (BioGRID) [PMID 35563538]; ECHS1 (IntAct) [PMID 17353931]; ELSPBP1 (BioGRID) [PMID 33961781]; FECH (IntAct/BioGRID) [PMID 26186194, 28514442, 33961781]; GANAB (IntAct) [PMID 17353931]; GRK2 (BioGRID) [PMID 35831314]; HNRNPL (BioGRID) [PMID 28611215]; HSPA4L (IntAct) [PMID 17353931]; INSIG1 (BioGRID) [PMID 32322062]; INSIG2 (BioGRID) [PMID 32322062]; ITGA1 (BioGRID) [PMID 12887919]; ITGA3 (BIND/HPRD) [PMID 12887919]; ITGA5 (BioGRID) [PMID 12887919]; ITGB1 (BioGRID/HPRD) [PMID 12887919, 16326706]; LRRC40 (BioGRID) [PMID 35831314]; LY86 (BioGRID) [PMID 33961781]; LYPD6B (BioGRID) [PMID 33961781]; MMP14 (BIND/IntAct/BioGRID/HPRD) [PMID 8804434, 9422789, 9724659, 24112707, 33961781]; MMP2 (BIND/IntAct/BioGRID/HPRD) [PMID 9182583, 9410885, 10991943, 12032297, 12374789, 28514442 and 1 more]; MMP8 (HPRD) [PMID 10353844]; MYC (BioGRID) [PMID 35013218]; NPEPPS (IntAct) [PMID 17353931].
TIMP2 interacts with NSUN6 (BioGRID) [PMID 35831314]; NUDC (IntAct) [PMID 17353931]; PAICS (IntAct) [PMID 17353931]; PCMT1 (IntAct) [PMID 17353931]; PGRMC1 (IntAct) [PMID 17353931]; PRG2 (BioGRID) [PMID 33961781]; PSAT1 (IntAct) [PMID 17353931]; PSMA6 (IntAct) [PMID 17353931]; PSMA7 (IntAct/BioGRID) [PMID 17353931]; PSME3 (IntAct) [PMID 17353931]; PTPRN (BioGRID) [PMID 33961781]; RAB3A (IntAct) [PMID 17353931]; RANBP1 (IntAct) [PMID 17353931]; RPL29 (IntAct) [PMID 17353931]; S100P (BioGRID) [PMID 35831314]; SLURP1 (BioGRID) [PMID 33961781]; SNCG (IntAct/BioGRID) [PMID 17353931]; TIMP3 (IntAct/BioGRID) [PMID 26186194, 28514442, 33961781]; TRIM25 (BioGRID) [PMID 29117863]; UBE3A (IntAct) [PMID 29426014]; UBQLN2 (IntAct/BioGRID) [PMID 32296183]; WNT10A (BioGRID) [PMID 33961781]; WNT3A (BioGRID) [PMID 33961781]; ZMYM6 (IntAct/BioGRID) [PMID 26186194, 28514442, 33961781].